Tumor Suppressor MiRNAs
Homo sapiens, miEAA, TAM Function precursor

microRNAs (65):
hsa-mir-34c, hsa-let-7a-1, hsa-let-7c, hsa-mir-302e, hsa-mir-15a, hsa-mir-1-1, hsa-mir-302a, hsa-let-7e, hsa-mir-302f, hsa-mir-125a, hsa-mir-26a-1, hsa-let-7b, hsa-mir-181a-2, hsa-mir-7-1, hsa-mir-16-1, hsa-let-7i, hsa-mir-181b-2, hsa-mir-125b-1, hsa-mir-98, hsa-mir-26a-2, hsa-mir-126, hsa-mir-124-1, hsa-mir-7-3, hsa-mir-125b-2, hsa-mir-138-2,
hsa-mir-124-2, hsa-mir-181b-1, hsa-mir-145, hsa-mir-34b, hsa-let-7g, hsa-mir-29a, hsa-mir-200c, hsa-let-7d, hsa-mir-127, hsa-mir-339, hsa-mir-195, hsa-let-7a-3, hsa-mir-451a, hsa-mir-302d, hsa-let-7f-1, hsa-mir-7-2, hsa-mir-143, hsa-mir-34a, hsa-mir-29c, hsa-mir-141, hsa-mir-122, hsa-mir-302c, hsa-mir-138-1, hsa-mir-200a, hsa-mir-27b,
hsa-mir-101-1, hsa-mir-16-2, hsa-mir-181a-1, hsa-mir-1-2, hsa-mir-101-2, hsa-mir-30b, hsa-mir-383, hsa-mir-200b, hsa-let-7f-2, hsa-mir-124-3, hsa-mir-181c, hsa-let-7a-2, hsa-mir-26b, hsa-mir-451b, hsa-mir-302b
